Gene set: BBOX1-AS1
Species: Homo sapiens
Database: Enrichr library lncHUB lncRNA Co-Expression
Set type: genes whose expression correlates most with the named gene across public RNA-seq samples
Resource: https://amp.pharm.mssm.edu/lnchub/

Genes (100):
ACTL6A, ADGRF4, ALG1L1P, ALG3, ANXA8, ARPC2, ATP1B3, AURKB, BAK1, BIRC5, BMAL2, C12orf56, CAPN1, CAPNS2, CBY2, CCNB2, CDC20, CDC45, CDCA4, CDK1, CEP55, CERS3, CKS1B, DSC3, DTX2,
DUSP11, EFNB1, EPHA1, FANCE, FAT2, GJB3, GJB4, GJB5, GJB7, GLRX3, GNA15, GPR87, GSTP1, HCAR2, INAVA, IRF6, ITGB4, JUP, KIF18A, KLC3, KLF5, KRT5, KRT6A, LAD1, LY6K,
LYLDT1, MED30, METAP1, MICALL1, MIX23, MRPL47, MTA2, MTFR2, NECTIN1, NTF4, NUP37, NXT1, PDCD10, PEDS1, PERP, PKP1, PKP3, PLP2, POLR2H, PRICKLE3, PRRG4, RAB5IF, RANBP1, RAPGEFL1, RCE1,
REEP4, RNF7, S100A11, SACK1B, SACK1H, SERPINB5, SFN, SLC2A1, SNRPA1, SNRPB, THOC3, TK1, TLCD3A, TMEM40, TMEM41A, TMPRSS4, TP53AIP1, TP63, TRIM16, TRIM29, TUBA1C, ULBP2, WDR53, XXYLT1, ZDHHC13
